Organism: Homo sapiens
Source: miEAA, miRTarBase mature

microRNAs (7):
hsa-miR-126-3p hsa-miR-126-5p hsa-miR-148a-3p hsa-miR-203a-5p hsa-miR-34a-5p hsa-miR-489-3p hsa-miR-543

microRNA set: MMP7
